Organism: Canis lupus familiaris
Source: Gene Ontology annotations
Aspect: molecular function
Evidence codes: IBA biological aspect of ancestor; IEA electronic annotation

Genes annotated directly (3):
- PNPLA5 (patatin like phospholipase domain containing 5): enables, IBA
- PNPLA3 (patatin like phospholipase domain containing 3): enables, IBA; IEA
- PNPLA2 (patatin like phospholipase domain containing 2): enables, IBA; IEA

GO term: diolein transacylation activity
Catalysis of the reaction: diolein + mono-olein = triolein + glycerol. Mono-olein, also known as mono-oleoylglycerol, is the monoglyceride formed from oleic acid, 9-octodecenoic acid; diolein is also known as dioleoylglycerol, and triolein as trioleoylglycerol and olein.
Identifier: GO:0051265
Synonyms: acyl-CoA-independent diolein transacylation; dioleoylglycerol O-acyltransferase activity; dioleoylglycerol transacylase activity; DOG transacylation
Parent terms: is a acylglycerol O-acyltransferase activity
